regulation of grooming behavior
Homo sapiens, Gene Ontology annotations

Any process that modulates the frequency, rate or extent of grooming behavior.

Identifier: GO:2000821
Synonyms: regulation of grooming behaviour
Parent terms: is a regulation of behavior
Regulates: regulates grooming behavior
Aspect: biological process
Evidence codes: IEA electronic annotation; ISS sequence or structural similarity

Genes annotated directly (3):
- DLG4 (discs large MAGUK scaffold protein 4): involved in, IEA
- NMU (neuromedin U): involved in, IEA
- CNTNAP4 (contactin associated protein family member 4): involved in, ISS; IEA
